microRNA set: regulation of cytokinesis (GO:0032465)
Species: Homo sapiens
Database: miEAA, GO Annotations indirect mature

microRNAs (880):
hsa-miR-5684, hsa-miR-6779-5p, hsa-miR-122b-3p, hsa-miR-6799-5p, hsa-miR-4525, hsa-miR-1271-3p, hsa-miR-6797-5p, hsa-miR-3680-3p, hsa-miR-6804-5p, hsa-miR-744-5p, hsa-miR-128-3p, hsa-miR-4295, hsa-miR-3194-3p, hsa-miR-124-5p, hsa-miR-507, hsa-miR-6756-5p, hsa-miR-6856-5p, hsa-miR-493-3p, hsa-miR-4762-3p, hsa-miR-6895-5p, hsa-miR-33a-5p, hsa-miR-3679-5p, hsa-miR-200c-3p, hsa-miR-1914-5p, hsa-miR-657,
hsa-miR-1915-5p, hsa-miR-138-1-3p, hsa-miR-6880-5p, hsa-miR-7159-3p, hsa-miR-4742-3p, hsa-miR-550a-3-5p, hsa-miR-193b-3p, hsa-miR-1913, hsa-miR-6791-3p, hsa-miR-6768-5p, hsa-miR-6884-5p, hsa-miR-4458, hsa-miR-6780a-5p, hsa-miR-4804-5p, hsa-miR-6894-3p, hsa-miR-3605-5p, hsa-miR-6745, hsa-miR-6129, hsa-miR-532-3p, hsa-miR-3650, hsa-miR-1250-3p, hsa-miR-301a-3p, hsa-miR-4475, hsa-miR-371a-5p, hsa-miR-6888-3p,
hsa-miR-3913-5p, hsa-miR-519b-3p, hsa-miR-4722-5p, hsa-miR-7973, hsa-miR-4721, hsa-miR-371b-5p, hsa-miR-5590-3p, hsa-miR-873-5p, hsa-miR-4469, hsa-miR-6505-5p, hsa-miR-4488, hsa-miR-6882-3p, hsa-miR-548e-5p, hsa-miR-3691-3p, hsa-miR-423-5p, hsa-miR-30a-3p, hsa-miR-4260, hsa-miR-4771, hsa-miR-6842-3p, hsa-miR-142-5p, hsa-miR-608, hsa-miR-4526, hsa-miR-3686, hsa-miR-7856-5p, hsa-miR-363-3p,
hsa-miR-548f-3p, hsa-miR-329-3p, hsa-miR-133a-3p, hsa-miR-7111-5p, hsa-miR-6870-5p, hsa-miR-3617-5p, hsa-miR-505-3p, hsa-miR-6893-5p, hsa-miR-4666b, hsa-miR-204-5p, hsa-miR-376c-3p, hsa-miR-424-5p, hsa-miR-6758-5p, hsa-miR-6507-5p, hsa-miR-8055, hsa-miR-6831-5p, hsa-miR-4696, hsa-miR-1249-5p, hsa-miR-4776-5p, hsa-miR-7703, hsa-miR-613, hsa-miR-2276-5p, hsa-miR-216a-5p, hsa-miR-206, hsa-miR-4662a-5p,
hsa-miR-133b, hsa-miR-195-3p, hsa-miR-129-5p, hsa-miR-4518, hsa-miR-3199, hsa-miR-5087, hsa-miR-4709-3p, hsa-miR-9500, hsa-miR-197-5p, hsa-miR-5691, hsa-miR-29b-3p, hsa-miR-665, hsa-miR-3915, hsa-miR-548g-5p, hsa-miR-520d-3p, hsa-miR-664a-3p, hsa-miR-3120-3p, hsa-miR-3689c, hsa-miR-6743-5p, hsa-miR-2117, hsa-miR-2682-5p, hsa-miR-301a-5p, hsa-miR-4729, hsa-miR-4782-5p, hsa-miR-550a-5p,
hsa-miR-6871-3p, hsa-miR-509-3-5p, hsa-miR-4802-3p, hsa-miR-1324, hsa-miR-20a-5p, hsa-miR-539-5p, hsa-miR-6811-3p, hsa-miR-373-5p, hsa-miR-4436b-5p, hsa-miR-6874-3p, hsa-miR-935, hsa-miR-208b-5p, hsa-miR-6770-5p, hsa-miR-199b-5p, hsa-miR-7977, hsa-miR-6130, hsa-miR-551b-5p, hsa-miR-1245b-5p, hsa-miR-4779, hsa-miR-365b-5p, hsa-miR-22-3p, hsa-miR-5689, hsa-miR-1538, hsa-miR-6838-3p, hsa-miR-302c-5p,
hsa-miR-34a-5p, hsa-miR-1266-3p, hsa-miR-4308, hsa-miR-185-5p, hsa-miR-30e-5p, hsa-miR-6742-5p, hsa-miR-520a-5p, hsa-miR-100-5p, hsa-miR-3679-3p, hsa-miR-4284, hsa-miR-6853-3p, hsa-miR-376b-3p, hsa-miR-4467, hsa-miR-5194, hsa-miR-8485, hsa-miR-4663, hsa-miR-513a-5p, hsa-miR-30a-5p, hsa-miR-5693, hsa-miR-449a, hsa-miR-4273, hsa-miR-4473, hsa-miR-3198, hsa-miR-4491, hsa-miR-6876-5p,
hsa-miR-4763-3p, hsa-miR-6732-5p, hsa-miR-6504-3p, hsa-miR-526a-5p, hsa-miR-4763-5p, hsa-miR-7156-5p, hsa-miR-29c-3p, hsa-miR-7843-5p, hsa-miR-382-3p, hsa-miR-5582-5p, hsa-miR-3529-5p, hsa-miR-377-3p, hsa-miR-4311, hsa-miR-579-3p, hsa-miR-550b-2-5p, hsa-miR-520c-3p, hsa-miR-7161-5p, hsa-miR-6882-5p, hsa-miR-15b-5p, hsa-miR-510-5p, hsa-miR-633, hsa-miR-5011-5p, hsa-miR-362-3p, hsa-miR-122-5p, hsa-miR-4310,
hsa-miR-4726-3p, hsa-miR-1290, hsa-miR-1224-3p, hsa-miR-302c-3p, hsa-miR-369-3p, hsa-miR-4659b-3p, hsa-miR-5590-5p, hsa-miR-3646, hsa-miR-4659a-3p, hsa-miR-519d-3p, hsa-miR-2467-3p, hsa-miR-655-3p, hsa-miR-223-5p, hsa-miR-5006-5p, hsa-miR-372-3p, hsa-miR-26b-5p, hsa-miR-522-5p, hsa-miR-6832-3p, hsa-miR-183-5p, hsa-miR-557, hsa-miR-130b-3p, hsa-miR-4326, hsa-miR-34b-5p, hsa-miR-6871-5p, hsa-miR-1287-3p,
hsa-miR-203a-5p, hsa-miR-4253, hsa-miR-891b, hsa-miR-3689b-3p, hsa-miR-5581-3p, hsa-miR-3925-5p, hsa-miR-7110-5p, hsa-miR-518f-5p, hsa-miR-103a-3p, hsa-miR-6760-3p, hsa-miR-760, hsa-miR-3922-3p, hsa-miR-5706, hsa-miR-29b-2-5p, hsa-miR-4722-3p, hsa-miR-130a-3p, hsa-miR-196a-5p, hsa-miR-922, hsa-miR-1289, hsa-miR-211-5p, hsa-miR-541-3p, hsa-miR-548a-3p, hsa-miR-8085, hsa-miR-19b-3p, hsa-miR-382-5p,
hsa-miR-767-5p, hsa-miR-95-5p, hsa-miR-6805-3p, hsa-miR-650, hsa-miR-129-2-3p, hsa-miR-1246, hsa-miR-8076, hsa-miR-432-5p, hsa-miR-29a-5p, hsa-let-7b-5p, hsa-miR-4657, hsa-miR-378j, hsa-miR-583, hsa-miR-4736, hsa-miR-3928-5p, hsa-miR-4421, hsa-miR-6848-5p, hsa-miR-578, hsa-miR-653-5p, hsa-miR-4430, hsa-miR-4770, hsa-miR-4697-3p, hsa-miR-3609, hsa-miR-6739-3p, hsa-miR-15a-5p,
hsa-miR-4482-3p, hsa-miR-4649-5p, hsa-miR-372-5p, hsa-miR-548x-5p, hsa-miR-6873-5p, hsa-miR-3660, hsa-miR-5580-3p, hsa-miR-619-3p, hsa-miR-1265, hsa-miR-302a-3p, hsa-miR-1275, hsa-miR-519b-5p, hsa-miR-155-5p, hsa-miR-648, hsa-miR-6127, hsa-miR-6778-5p, hsa-miR-23a-3p, hsa-miR-500a-5p, hsa-miR-3690, hsa-miR-503-5p, hsa-miR-552-5p, hsa-miR-1251-5p, hsa-let-7f-2-3p, hsa-let-7g-3p, hsa-miR-6856-3p,
hsa-miR-4269, hsa-miR-4710, hsa-miR-4320, hsa-miR-548ah-5p, hsa-miR-6892-3p, hsa-miR-6788-5p, hsa-miR-30c-5p, hsa-miR-6834-5p, hsa-miR-4711-5p, hsa-miR-198, hsa-miR-1-3p, hsa-miR-17-5p, hsa-miR-4708-3p, hsa-miR-4671-3p, hsa-miR-4689, hsa-miR-3617-3p, hsa-miR-5010-5p, hsa-miR-589-3p, hsa-miR-30c-2-3p, hsa-miR-7157-5p, hsa-miR-208a-5p, hsa-miR-335-5p, hsa-miR-148a-3p, hsa-miR-149-3p, hsa-miR-671-5p,
hsa-miR-3652, hsa-miR-16-2-3p, hsa-miR-218-5p, hsa-miR-4753-3p, hsa-miR-6814-5p, hsa-miR-7847-3p, hsa-miR-5692a, hsa-let-7e-5p, hsa-miR-4699-3p, hsa-miR-154-5p, hsa-miR-410-3p, hsa-miR-4693-3p, hsa-miR-505-5p, hsa-miR-619-5p, hsa-miR-302d-3p, hsa-miR-4713-5p, hsa-miR-1237-5p, hsa-miR-7111-3p, hsa-miR-4784, hsa-miR-520b-3p, hsa-miR-125b-5p, hsa-miR-3151-5p, hsa-miR-2116-3p, hsa-miR-221-3p, hsa-miR-1193,
hsa-miR-548u, hsa-miR-6089, hsa-miR-129-1-3p, hsa-miR-5584-3p, hsa-miR-519c-5p, hsa-miR-1260b, hsa-miR-5187-5p, hsa-miR-6777-5p, hsa-miR-1914-3p, hsa-miR-488-3p, hsa-miR-4436b-3p, hsa-miR-660-5p, hsa-miR-526b-3p, hsa-let-7f-5p, hsa-miR-548c-3p, hsa-miR-377-5p, hsa-miR-3148, hsa-miR-6833-5p, hsa-miR-4306, hsa-miR-548e-3p, hsa-miR-3165, hsa-miR-375-3p, hsa-miR-6841-3p, hsa-miR-564, hsa-miR-6751-3p,
hsa-miR-4668-5p, hsa-miR-520g-5p, hsa-miR-6722-3p, hsa-miR-6796-5p, hsa-miR-4726-5p, hsa-miR-4692, hsa-miR-1233-5p, hsa-miR-25-3p, hsa-miR-449c-5p, hsa-miR-4688, hsa-miR-6878-5p, hsa-miR-518d-5p, hsa-miR-4695-5p, hsa-miR-4745-3p, hsa-miR-7152-3p, hsa-miR-1255b-5p, hsa-miR-4294, hsa-miR-5192, hsa-miR-6836-3p, hsa-miR-6852-3p, hsa-miR-4453, hsa-miR-5787, hsa-miR-19a-5p, hsa-miR-196b-5p, hsa-miR-586,
hsa-miR-615-3p, hsa-miR-4476, hsa-miR-3927-3p, hsa-miR-6770-3p, hsa-miR-6081, hsa-miR-301b-3p, hsa-miR-3157-5p, hsa-miR-4685-3p, hsa-miR-520a-3p, hsa-miR-4755-3p, hsa-miR-330-3p, hsa-miR-4723-5p, hsa-miR-6858-3p, hsa-miR-7114-3p, hsa-miR-30b-5p, hsa-let-7c-5p, hsa-miR-5582-3p, hsa-miR-6847-5p, hsa-miR-6809-3p, hsa-miR-21-3p, hsa-miR-3127-5p, hsa-miR-5589-3p, hsa-miR-6858-5p, hsa-miR-383-3p, hsa-miR-6730-3p,
hsa-miR-548aw, hsa-miR-32-5p, hsa-miR-6086, hsa-miR-641, hsa-miR-4739, hsa-miR-4760-3p, hsa-miR-3689a-3p, hsa-miR-3179, hsa-miR-520c-5p, hsa-miR-4723-3p, hsa-miR-3613-3p, hsa-miR-4439, hsa-miR-6124, hsa-miR-885-3p, hsa-miR-1279, hsa-miR-4699-5p, hsa-miR-3942-3p, hsa-miR-502-5p, hsa-miR-6088, hsa-miR-5692b, hsa-miR-6795-5p, hsa-miR-3918, hsa-miR-4632-5p, hsa-miR-139-3p, hsa-miR-34c-5p,
hsa-miR-4514, hsa-miR-5090, hsa-miR-548ba, hsa-miR-518c-5p, hsa-miR-3166, hsa-miR-6875-3p, hsa-miR-1255a, hsa-miR-205-3p, hsa-miR-504-3p, hsa-miR-561-5p, hsa-miR-3942-5p, hsa-miR-664b-3p, hsa-miR-1827, hsa-miR-511-3p, hsa-miR-6785-5p, hsa-miR-518e-5p, hsa-miR-4478, hsa-miR-660-3p, hsa-miR-561-3p, hsa-miR-34a-3p, hsa-miR-548aj-5p, hsa-miR-3132, hsa-miR-455-3p, hsa-miR-143-3p, hsa-miR-92a-1-5p,
hsa-miR-4728-5p, hsa-miR-6839-5p, hsa-miR-1303, hsa-miR-595, hsa-miR-6867-5p, hsa-miR-654-5p, hsa-miR-19a-3p, hsa-miR-5583-3p, hsa-miR-27b-5p, hsa-miR-508-5p, hsa-miR-3689d, hsa-miR-4287, hsa-miR-301b-5p, hsa-let-7i-5p, hsa-miR-603, hsa-miR-3168, hsa-miR-5702, hsa-miR-214-5p, hsa-miR-26a-5p, hsa-miR-6778-3p, hsa-miR-449b-5p, hsa-miR-21-5p, hsa-miR-548b-3p, hsa-miR-4309, hsa-miR-374a-5p,
hsa-miR-1226-5p, hsa-miR-1185-1-3p, hsa-miR-331-3p, hsa-miR-4685-5p, hsa-miR-142-3p, hsa-miR-3120-5p, hsa-miR-3658, hsa-miR-193a-3p, hsa-miR-4325, hsa-miR-4472, hsa-miR-4640-5p, hsa-miR-324-5p, hsa-miR-6766-5p, hsa-miR-6830-5p, hsa-miR-4700-5p, hsa-miR-4733-3p, hsa-miR-106b-5p, hsa-miR-9-5p, hsa-miR-6734-3p, hsa-miR-125a-3p, hsa-miR-6715b-5p, hsa-miR-302e, hsa-let-7g-5p, hsa-miR-6765-5p, hsa-miR-149-5p,
hsa-miR-296-5p, hsa-miR-2276-3p, hsa-miR-4650-5p, hsa-miR-6731-5p, hsa-miR-6851-5p, hsa-miR-1227-3p, hsa-miR-3665, hsa-let-7a-5p, hsa-miR-3909, hsa-miR-6791-5p, hsa-miR-1202, hsa-miR-4639-5p, hsa-miR-4691-3p, hsa-miR-1266-5p, hsa-miR-6859-5p, hsa-miR-3190-3p, hsa-miR-379-5p, hsa-miR-16-5p, hsa-miR-4796-3p, hsa-miR-4761-3p, hsa-miR-298, hsa-miR-3123, hsa-miR-4783-5p, hsa-miR-122b-5p, hsa-miR-6735-3p,
hsa-miR-634, hsa-miR-484, hsa-miR-450b-5p, hsa-miR-2392, hsa-miR-4673, hsa-miR-4776-3p, hsa-miR-4678, hsa-miR-6736-3p, hsa-miR-4711-3p, hsa-miR-3163, hsa-miR-4441, hsa-miR-365a-5p, hsa-miR-1207-5p, hsa-miR-4505, hsa-miR-3940-3p, hsa-miR-4672, hsa-miR-367-3p, hsa-miR-3142, hsa-miR-342-3p, hsa-miR-3167, hsa-miR-374b-5p, hsa-miR-23b-3p, hsa-miR-6889-5p, hsa-miR-3150b-3p, hsa-miR-449b-3p,
hsa-miR-6862-5p, hsa-miR-7853-5p, hsa-miR-1321, hsa-miR-3666, hsa-miR-1276, hsa-miR-3185, hsa-miR-6511a-5p, hsa-miR-4474-5p, hsa-miR-203a-3p, hsa-miR-27b-3p, hsa-miR-6838-5p, hsa-miR-3622b-5p, hsa-miR-192-5p, hsa-miR-374c-5p, hsa-miR-1322, hsa-miR-195-5p, hsa-miR-5700, hsa-miR-4255, hsa-miR-4451, hsa-miR-4644, hsa-miR-495-5p, hsa-miR-6883-5p, hsa-miR-211-3p, hsa-miR-1301-3p, hsa-miR-6792-5p,
hsa-miR-7-5p, hsa-miR-3667-3p, hsa-miR-6846-5p, hsa-miR-3928-3p, hsa-miR-574-3p, hsa-miR-3929, hsa-miR-1294, hsa-miR-6738-5p, hsa-miR-1261, hsa-miR-4761-5p, hsa-miR-106a-3p, hsa-miR-19b-2-5p, hsa-miR-6887-5p, hsa-miR-519a-5p, hsa-miR-1180-5p, hsa-miR-6779-3p, hsa-miR-98-5p, hsa-miR-5587-5p, hsa-miR-493-5p, hsa-miR-3611, hsa-miR-6864-3p, hsa-miR-4676-5p, hsa-miR-184, hsa-miR-302b-3p, hsa-miR-6752-5p,
hsa-miR-8052, hsa-miR-548az-3p, hsa-miR-6727-3p, hsa-miR-105-5p, hsa-miR-659-3p, hsa-miR-205-5p, hsa-miR-3616-3p, hsa-miR-4709-5p, hsa-miR-6808-5p, hsa-miR-7113-5p, hsa-miR-4330, hsa-miR-5189-3p, hsa-miR-20b-5p, hsa-miR-5682, hsa-miR-3920, hsa-miR-587, hsa-miR-320a-3p, hsa-miR-127-5p, hsa-miR-125a-5p, hsa-miR-6775-5p, hsa-miR-148b-3p, hsa-miR-6755-5p, hsa-miR-1470, hsa-miR-3659, hsa-miR-3941,
hsa-miR-490-5p, hsa-miR-3183, hsa-miR-190a-3p, hsa-miR-4292, hsa-miR-8068, hsa-miR-5047, hsa-miR-887-5p, hsa-miR-4304, hsa-miR-330-5p, hsa-miR-6870-3p, hsa-miR-1976, hsa-miR-3116, hsa-miR-4313, hsa-miR-6829-3p, hsa-miR-1468-3p, hsa-miR-4272, hsa-miR-6754-5p, hsa-miR-5692c, hsa-miR-454-3p, hsa-miR-874-5p, hsa-miR-4773, hsa-miR-186-5p, hsa-miR-4645-5p, hsa-miR-1-5p, hsa-miR-943,
hsa-miR-3688-5p, hsa-miR-210-3p, hsa-miR-4749-3p, hsa-miR-4257, hsa-miR-361-3p, hsa-miR-6879-5p, hsa-miR-3916, hsa-miR-4538, hsa-miR-432-3p, hsa-let-7c-3p, hsa-miR-4774-3p, hsa-miR-7851-3p, hsa-miR-29a-3p, hsa-miR-520f-3p, hsa-miR-616-5p, hsa-miR-1972, hsa-miR-548f-5p, hsa-miR-593-5p, hsa-miR-1253, hsa-miR-3121-3p, hsa-miR-194-3p, hsa-miR-4677-5p, hsa-miR-4280, hsa-miR-548ag, hsa-miR-1909-3p,
hsa-miR-30b-3p, hsa-miR-3612, hsa-miR-942-3p, hsa-miR-324-3p, hsa-miR-1185-5p, hsa-miR-3154, hsa-miR-485-5p, hsa-miR-6894-5p, hsa-miR-3672, hsa-miR-4500, hsa-miR-542-3p, hsa-miR-1292-5p, hsa-miR-876-5p, hsa-miR-3184-5p, hsa-miR-6735-5p, hsa-miR-7106-5p, hsa-miR-431-5p, hsa-miR-6719-3p, hsa-miR-363-5p, hsa-miR-890, hsa-miR-6728-5p, hsa-miR-140-5p, hsa-miR-4777-5p, hsa-miR-4316, hsa-miR-2277-3p,
hsa-miR-374a-3p, hsa-miR-216a-3p, hsa-miR-219b-3p, hsa-miR-525-5p, hsa-miR-6514-3p, hsa-miR-4487, hsa-miR-4480, hsa-miR-512-3p, hsa-miR-4789-5p, hsa-miR-152-3p, hsa-miR-3714, hsa-miR-93-5p, hsa-miR-598-3p, hsa-miR-373-3p, hsa-miR-5579-5p, hsa-miR-4510, hsa-miR-5008-5p, hsa-miR-340-5p, hsa-miR-1185-2-3p, hsa-miR-6825-5p, hsa-miR-519c-3p, hsa-miR-92b-3p, hsa-miR-7152-5p, hsa-miR-1226-3p, hsa-let-7a-2-3p,
hsa-miR-19b-1-5p, hsa-miR-4756-5p, hsa-miR-6842-5p, hsa-miR-199a-5p, hsa-miR-570-3p, hsa-miR-4781-5p, hsa-miR-4703-5p, hsa-miR-4468, hsa-miR-4651, hsa-miR-4530, hsa-miR-4697-5p, hsa-miR-24-3p, hsa-miR-1199-5p, hsa-miR-6721-5p, hsa-miR-5696, hsa-miR-3619-3p, hsa-miR-10b-3p, hsa-miR-4764-5p, hsa-miR-526b-5p, hsa-miR-625-5p, hsa-miR-548ar-3p, hsa-miR-6748-3p, hsa-miR-6872-3p, hsa-miR-3152-5p, hsa-miR-570-5p,
hsa-miR-124-3p, hsa-miR-3919, hsa-miR-1305, hsa-miR-5698, hsa-miR-4733-5p, hsa-miR-4447, hsa-miR-6079, hsa-miR-4270, hsa-miR-1208, hsa-miR-3972, hsa-miR-940, hsa-miR-6840-3p, hsa-miR-150-5p, hsa-miR-409-3p, hsa-miR-6516-3p, hsa-miR-1273h-5p, hsa-miR-1304-5p, hsa-miR-1277-5p, hsa-miR-4302, hsa-miR-3978, hsa-miR-3125, hsa-miR-3977, hsa-miR-486-3p, hsa-miR-1206, hsa-miR-6499-3p,
hsa-miR-548ai, hsa-miR-4650-3p, hsa-miR-7151-3p, hsa-miR-4662a-3p, hsa-miR-5586-3p, hsa-miR-4438, hsa-miR-4660, hsa-miR-4645-3p, hsa-miR-6807-5p, hsa-miR-4768-3p, hsa-miR-6837-5p, hsa-miR-3177-5p, hsa-miR-148b-5p, hsa-miR-1910-3p, hsa-miR-6747-3p, hsa-miR-519a-3p, hsa-miR-661, hsa-miR-575, hsa-miR-642a-5p, hsa-miR-7854-3p, hsa-miR-3136-5p, hsa-miR-6734-5p, hsa-miR-3122, hsa-miR-4448, hsa-miR-4686,
hsa-miR-3681-3p, hsa-miR-3192-3p, hsa-miR-523-5p, hsa-miR-6847-3p, hsa-miR-106a-5p, hsa-miR-137-3p, hsa-miR-3176, hsa-miR-5197-3p, hsa-miR-429, hsa-miR-92a-3p, hsa-miR-5699-3p, hsa-miR-497-5p, hsa-miR-491-5p, hsa-miR-520e-3p, hsa-let-7d-5p, hsa-miR-215-5p, hsa-miR-6769b-3p, hsa-miR-200b-3p, hsa-miR-4667-3p, hsa-miR-8071, hsa-miR-6806-3p, hsa-miR-148a-5p, hsa-miR-6729-5p, hsa-miR-450a-1-3p, hsa-miR-585-5p,
hsa-miR-6077, hsa-miR-877-5p, hsa-miR-7112-3p, hsa-miR-6513-5p, hsa-miR-5680, hsa-miR-581, hsa-miR-30d-5p, hsa-miR-6501-3p, hsa-miR-3671, hsa-miR-1911-5p, hsa-miR-4276, hsa-miR-326, hsa-miR-30c-1-3p, hsa-miR-874-3p, hsa-miR-4635, hsa-miR-216b-5p, hsa-miR-18b-5p, hsa-miR-3667-5p, hsa-miR-6733-3p, hsa-miR-4524a-3p, hsa-miR-548an, hsa-miR-6133, hsa-miR-6827-5p, hsa-miR-4428, hsa-miR-6516-5p,
hsa-miR-6753-5p, hsa-miR-1284, hsa-miR-4751, hsa-miR-4665-5p, hsa-miR-302f
